Organism: Mus musculus
Source: Gene Ontology annotations
Aspect: molecular function
Evidence codes: IEA electronic annotation; ISO sequence orthology; ISS sequence or structural similarity

Genes annotated directly (1):
- Tspo2 (translocator protein 2): enables, ISS; IEA; ISO

GO term: 5-aminolevulinic acid transmembrane transporter activity
Enables the transfer of 5-aminolevulinic acid from one side of a membrane to the other.
Identifier: GO:0140485
Parent terms: is a monocarboxylic acid transmembrane transporter activity; is a amino acid transmembrane transporter activity
